occupational asthma
Rattus norvegicus, Rat Genome Database disease ontology annotations

An environmental induced asthma that is characterized by a variable airflow limitation due to exposure to inhaled irritants in the workplace.

Identifier: DOID:0080820
Synonyms: occupational asthmas
Parent terms: is a environmentally induced asthma; is a Occupational Diseases
Evidence codes: ISO sequence orthology

Genes annotated directly (18):
- Ager (advanced glycosylation end product-specific receptor): ISO from CTD PMID:33075463
- Cdh17 (cadherin 17): ISO from CTD PMID:25918132
- Ctnna3 (catenin alpha 3): ISO PMID:19187332 | susceptibility, ISO PMID:22977168
- Gc (vitamin D binding protein): ISO PMID:22314196
- Herc2 (HECT and RLD domain containing E3 ubiquitin protein ligase 2): ISO from CTD PMID:25918132
- Pla2g4a (phospholipase A2 group 4A): ISO from CTD PMID:27504716
- Prkca (protein kinase C, alpha): ISO from CTD PMID:27504716
- Prkd1 (protein kinase D1): ISO from CTD PMID:27504716
- Ptgs1 (prostaglandin-endoperoxide synthase 1): ISO from CTD PMID:25721048
- Ptgs2 (prostaglandin-endoperoxide synthase 2): ISO from CTD PMID:25721048
- RT1-A2 (RT1 class Ia, locus A2): susceptibility, ISO PMID:24709764
- RT1-B (RT1 class II, locus B): susceptibility, ISO PMID:24709764
- RT1-DOa (RT1 class II, locus DOa): treatment, ISO PMID:24709764
- RT1-Hb-ps1 (RT1 class II, locus Hb, pseudogene 1): susceptibility, ISO PMID:24709764
- RT1-S3 (RT1 class Ib, locus S3): susceptibility, ISO PMID:24709764
- Tenm3 (teneurin transmembrane protein 3): ISO from CTD PMID:25918132
- Tgfb1 (transforming growth factor, beta 1): ISO from CTD PMID:25721048
- Tnf (tumor necrosis factor): ISO from CTD PMID:25721048
